GO term: microtubule nucleation by interphase microtubule organizing center
Species: Sus scrofa
Database: Gene Ontology annotations
Description: The 'de novo' formation of a microtubule by the interphase microtubule organizing center during interphase, the stage of cell cycle between successive rounds of chromosome segregation.
Identifier: GO:0051415
Synonyms: IMTOC-mediated microtubule nucleation during interphase; interphase microtubule nucleation by interphase microtubule organising centre; interphase microtubule nucleation by interphase microtubule organizing center; interphase microtubule organizing center-mediated microtubule nucleation during interphase; microtubule nucleation during interphase by IMTOC; microtubule nucleation during interphase by interphase microtubule organizing center
Parent terms: is a microtubule nucleation by microtubule organizing center
Aspect: biological process
Evidence codes: IBA biological aspect of ancestor

Genes annotated directly (1):
- MZT1 (mitotic spindle organizing protein 1): involved in, IBA
